# negative regulation of fatty acid metabolic process

Organism: Mus musculus
Source: Gene Ontology annotations
Aspect: biological process
Evidence codes: IDA direct assay; ISO sequence orthology

Any process that stops, prevents, or reduces the frequency, rate or extent of the chemical reactions and pathways involving fatty acids.

Genes annotated directly (4):
- Ncor1 (nuclear receptor co-repressor 1): involved in, ISO
- Ins1 (insulin I): involved in, ISO
- Ins2 (insulin II): involved in, ISO
- Slc22a13 (solute carrier family 22 (organic cation transporter), member 13): involved in, IDA (has input Scd1) PMID:24769897; ISO

Further genes annotated to more specific terms (39):
- Acacb (acetyl-Coenzyme A carboxylase beta)
- Acadl (acyl-Coenzyme A dehydrogenase, long-chain)
- Acadvl (acyl-Coenzyme A dehydrogenase, very long chain)
- Akt1 (Akt serine/threonine kinase 1)
- Angptl4 (angiopoietin-like 4)
- Apoc1 (apolipoprotein C-I)
- Apoc3 (apolipoprotein C-III)
- Appl2 (adaptor protein, phosphotyrosine interaction, PH domain and leucine zipper containing 2)
- Brca1 (breast cancer 1, early onset)
- Ceacam1 (CEA cell adhesion molecule 1)
- Ceacam2 (CEA cell adhesion molecule 2)
- Cnr1 (cannabinoid receptor 1)
- Cop1 (COP1, E3 ubiquitin ligase)
- Cyp7a1 (cytochrome P450, family 7, subfamily a, polypeptide 1)
- Dcaf5 (DDB1 and CUL4 associated factor 5)
- Dgat2 (diacylglycerol O-acyltransferase 2)
- Erlin1 (ER lipid raft associated 1)
- Erlin2 (ER lipid raft associated 2)
- Etfbkmt (electron transfer flavoprotein beta subunit lysine methyltransferase)
- Fmo1 (flavin containing monooxygenase 1)
- Fmo2 (flavin containing monooxygenase 2)
- Fmo4 (flavin containing monooxygenase 4)
- Insig1 (insulin induced gene 1)
- Insig2 (insulin induced gene 2)
- Kat2b (K(lysine) acetyltransferase 2B)
- Kif12 (kinesin family member 12)
- Klhl25 (kelch-like 25)
- Mfsd2a (MFSD2 lysolipid transporter A, lysophospholipid)
- Mir199a-2 (microRNA 199a-2)
- Mir214 (microRNA 214)
- Pibf1 (progesterone immunomodulatory binding factor 1)
- Plin5 (perilipin 5)
- Sirt1 (sirtuin 1)
- Sirt2 (sirtuin 2)
- Sirt4 (sirtuin 4)
- Sox9 (SRY (sex determining region Y)-box 9)
- Trib3 (tribbles pseudokinase 3)
- Ubr4 (ubiquitin protein ligase E3 component n-recognin 4)
- Wdtc1 (WD and tetratricopeptide repeats 1)

Identifier: GO:0045922
Synonyms: down regulation of fatty acid metabolic process; down-regulation of fatty acid metabolic process; downregulation of fatty acid metabolic process; negative regulation of fatty acid metabolism
Parent terms: is a regulation of fatty acid metabolic process; is a negative regulation of lipid metabolic process; is a negative regulation of small molecule metabolic process
Regulates: negatively regulates fatty acid metabolic process
Child terms with annotated genes: negative regulation of fatty acid biosynthetic process (24); negative regulation of fatty acid oxidation (17)
